Organism: Gallus gallus
Source: Gene Ontology annotations
Aspect: biological process
Evidence codes: IEA electronic annotation

Genes annotated directly: involved in, IEA (4):
- ACSL3 (acyl-CoA synthetase long chain family member 3)
- ATP2C1 (ATPase secretory pathway Ca2+ transporting 1)
- CNST (consortin, connexin sorting protein)
- RACK1 (receptor for activated C kinase 1)

GO term: positive regulation of Golgi to plasma membrane protein transport
Any process that activates or increases the frequency, rate or extent of the transport of proteins from the Golgi to the plasma membrane.
Identifier: GO:0042998
Synonyms: up regulation of Golgi to plasma membrane protein transport; up-regulation of Golgi to plasma membrane protein transport; upregulation of Golgi to plasma membrane protein transport
Parent terms: is a regulation of Golgi to plasma membrane protein transport; is a positive regulation of protein transport; is a positive regulation of protein localization to plasma membrane
Regulates: positively regulates Golgi to plasma membrane protein transport
